regulation of synaptonemal complex assembly
Caenorhabditis elegans, Gene Ontology annotations

Any process that modulates the frequency, rate or extent of synaptonemal complex assembly. Synaptonemal complex assembly is the cell cycle process in which the synaptonemal complex, a structure that holds paired chromosomes together during prophase I of meiosis and that promotes genetic recombination, is formed.

Identifier: GO:0090173
Parent terms: is a regulation of cell cycle process; is a regulation of chromosome organization; is a regulation of cellular component biogenesis; is a regulation of reproductive process
Regulates: regulates synaptonemal complex assembly
Child terms with annotated genes: positive regulation of synaptonemal complex assembly (1)
Aspect: biological process
Evidence codes: IMP mutant phenotype

Genes annotated directly (1):
- him-19 (FBD domain-containing protein): involved in, IMP PMID:20071466

Further genes annotated to more specific terms (1):
scc-2
